# rRNA base methylation

Organism: Escherichia coli K-12
Source: Gene Ontology annotations
Aspect: biological process
Evidence codes: IBA biological aspect of ancestor; IDA direct assay; IEA electronic annotation; IMP mutant phenotype

The addition of a methyl group to an atom in the nucleoside base portion of a nucleotide residue in an rRNA molecule.

Genes annotated directly (19):
- rlmA (23S rRNA m(1)G745 methyltransferase): acts upstream of or within, IMP PMID:9440525
- rlmC (23S rRNA m(5)U747 methyltransferase): acts upstream of or within, IMP PMID:12907714 | involved in, IBA
- rlmD (23S rRNA m(5)U1939 methyltransferase): acts upstream of or within, IDA PMID:11779873 | involved in, IBA
- rlmF (23S rRNA m(6)A1618 methyltransferase): acts upstream of or within, IMP PMID:18021804 | involved in, IBA
- rlmG (23S rRNA m(2)G1835 methyltransferase): acts upstream of or within, IMP PMID:17010380 | involved in, IBA
- rlmH (23S rRNA m(3)psi1915 methyltransferase): involved in, IMP PMID:18755835; IMP PMID:18755836; IBA
- rlmI (23S rRNA m(5)C1962 methyltransferase): acts upstream of or within, IMP PMID:18786544 | involved in, IBA
- rlmJ (23S rRNA m(6)A2030 methyltransferase): acts upstream of or within, IMP PMID:22847818 | involved in, IDA PMID:22847818; IEA; IBA
- rlmL (fused 23S rRNA m(2)G2445 methyltransferase and 23S rRNA m(7)G2069 methyltransferase): acts upstream of or within, IMP PMID:17010378; IMP PMID:22210896
- rlmN (23S rRNA m(2)A2503 methyltransferase/tRNA m(2)A37 methyltransferase): involved in, IMP PMID:18025251; IEA
- rsmA (16S rRNA (A(1518)/A(1519))-N(6)-dimethyltransferase): involved in, IMP PMID:4567337
- rsmB (16S rRNA m(5)C967 methyltransferase): acts upstream of or within, IMP PMID:10194318 | involved in, IBA
- rsmC (16S rRNA m(2)G1207 methyltransferase): involved in, IMP PMID:17576679; IBA
- rsmD (16S rRNA m(2)G966 methyltransferase): acts upstream of or within, IMP PMID:17189261 | involved in, IBA
- rsmE (16S rRNA m(3)U1498 methyltransferase): acts upstream of or within, IMP PMID:16431987 | involved in, IBA
- rsmF (16S rRNA m(5)C1407 methyltransferase): acts upstream of or within, IMP PMID:16678201 | involved in, IBA
- rsmG (16S rRNA m(7)G527 methyltransferase): acts upstream of or within, IMP PMID:17238915
- rsmH (16S rRNA m(4)C1402 methyltransferase): acts upstream of or within, IMP PMID:19965768 | involved in, IBA; IEA
- rsmJ (16S rRNA m(2)G1516 methyltransferase): acts upstream of or within, IMP PMID:22079366 | involved in, IBA

Identifier: GO:0070475
Parent terms: is a rRNA methylation
Child terms with annotated genes: rRNA (guanine-N7)-methylation (2)
